# episodic ataxia type 9

Organism: Homo sapiens
Source: Alliance of Genome Resources disease annotations
Evidence codes: IAGP association of genotype and phenotype

An episodic ataxia that is characterized by onset of ataxic episodes in the first years of life that has material basis in heterozygous mutation in the SCN2A gene on chromosome 2q23.

Associated genes (1):
- SCN2A (sodium voltage-gated channel alpha subunit 2): implicated, IAGP

Identifier: DOID:0060965
Synonyms: EA9
Parent terms: is a autosomal dominant disease; is a episodic ataxia
